Organism: Homo sapiens
Source: singleCellBase
Tissue: Oral

Markers, PMID 32094336 (3):
KRT10, KRT6A, SFN

Cell type: Epithelial cells, Oral
Papers: High expression of ACE2 receptor of 2019-nCoV on the epithelial cells of oral mucosa
